GO term: intracellular transport
Species: Arabidopsis thaliana
Database: Gene Ontology annotations
Description: The directed movement of substances within a cell.
Identifier: GO:0046907
Parent terms: is a transport; is a cellular localization; is a establishment of localization in cell
Child terms with annotated genes: mitochondrial transport (61); intracellular protein transport (366); endoplasmic reticulum to Golgi vesicle-mediated transport (90); vacuolar transport (99); nuclear migration (7); endosomal transport (82); cytosolic transport (34); cytoskeleton-dependent intracellular transport (31); intracellular lipid transport (15); peroxisomal transport (18); cytosol to endoplasmic reticulum transport (1); nuclear transport (115); COPII-coated vesicle cargo loading (13); cytoplasmic streaming (2); endoplasmic reticulum to chloroplast transport (3)
Aspect: biological process
Further genes annotated only to more specific terms: 605
Evidence codes: IDA direct assay

Genes annotated directly (1):
- AT4G26020 (4/1 protein short form protein): involved in, IDA PMID:16903353
